# Megasporocyte nucleus

Organism: Homo sapiens
Source: Enrichr library Jensen COMPARTMENTS
Set type: proteins located in a subcellular compartment
Resource: http://compartments.jensenlab.org/

Genes (13):
- AFP (alpha fetoprotein)
- ASZ1 (ankyrin repeat, SAM and basic leucine zipper domain containing 1)
- CDC16 (cell division cycle 16)
- H1-0 (H1.0 linker histone)
- H1-7 (H1.7 linker histone)
- ISG15 (ISG15 ubiquitin like modifier)
- MRS2 (magnesium transporter MRS2)
- MYC (MYC proto-oncogene, bHLH transcription factor)
- P4HTM (prolyl 4-hydroxylase, transmembrane)
- PRDM10 (PR/SET domain 10)
- PSEN1 (presenilin 1)
- REN (renin)
- UBD (ubiquitin like modifier D)
